embryonic/larval labral segment sense organ
Drosophila melanogaster, FlyBase phenotype annotations (phenotypic class, or the anatomical structure affected)

Any larval sense organ (FBbt:00002639) that is part of some labral segment (FBbt:00000008).

Identifier: FBbt:00002649
Synonyms: larval labral segment sense organ
Parent terms: is a embryonic/larval head sense organ; part of larval labral segment
Child terms with annotated genes: pharyngeal monoscolopidial chordotonal organ (3); dorsopharyngeal organ (3)

Genes whose perturbation gives this phenotype (3):
- eya (eyes absent): eya<D1> (embryonic stage) PMID:9527880
- Raf (Raf oncogene): Raf<7> (maternal effect) PMID:2516795; Raf<C2Z2> (maternal effect) PMID:2516795; Raf<11> (maternal effect) PMID:2516795
- tor (torso): tor<4> PMID:28306063

Further genes annotated to more specific terms (2):
- croc (crocodile)
- hkb (huckebein)
